Organism: Mus musculus
Source: Mouse Genome Informatics, Mammalian Phenotype annotations of single-gene genotypes

Genes whose perturbation gives this phenotype (1):
- Ssbp2 (single-stranded DNA binding protein 2): Ssbp2<tm1Lana>/Ssbp2<tm1Lana> PMID:20348955

Phenotype: increased jejunum adenocarcinoma incidence
higher than normal incidence of a malignant neoplasm of epithelial cells in the jejunum
Identifier: MP:0009312
Parent terms: is a increased small intestine adenocarcinoma incidence
